HB6 binding targets
Arabidopsis thaliana, Plant Cistrome DAP-seq (O'Malley et al. 2016)

Family: Homeobox
Product: homeobox protein 6
GEO sample: GSM1925364
Assay: DAP-seq on PCR-amplified, unmethylated leaf genomic DNA
Peaks: 1239
Target rule: peak summit from 1,000 bp upstream to 200 bp downstream of the gene start

Genes with a peak near their start (419):
ACD11, ACHT3, ACS11, ADT5, AGL23, AGL49, AGL72, AGL79, AGP2, AHP2, AIR9, ALG10, AMT1;3, ARP5, ARV1, ASP4, ASP5, At17.1, AT1G01170, AT1G01490, AT1G01540, AT1G02080, AT1G02210, AT1G02320, AT1G04040,
AT1G04720, AT1G05310, AT1G06135, AT1G07650, AT1G08590, AT1G09310, AT1G10490, AT1G12015, AT1G12990, AT1G13448, AT1G14040, AT1G14060, AT1G14070, AT1G14240, AT1G14460, AT1G14470, AT1G14960, AT1G19190, AT1G22230, AT1G23030, AT1G23050, AT1G23720, AT1G25230, AT1G26796, AT1G28580,
AT1G31163, AT1G31710, AT1G35330, AT1G35780, AT1G43765, AT1G48280, AT1G49960, AT1G50750, AT1G50800, AT1G53640, AT1G54930, AT1G56700, AT1G57770, AT1G58265, AT1G60680, AT1G62760, AT1G64235, AT1G65870, AT1G66460, AT1G66852, AT1G68160, AT1G70990, AT1G72420, AT1G72510, AT1G72600,
AT1G73580, AT1G74940, AT1G75600, AT1G75870, AT1G76050, AT1G76110, AT1G76350, AT1G77580, AT1G78140, AT1G78150, AT1G78480, AT1G80200, AT1G80470, AT2G01010, AT2G01023, AT2G01480, AT2G01600, AT2G03550, AT2G05970, AT2G07687, AT2G08986, AT2G11778, AT2G13150, AT2G13630, AT2G16405,
AT2G16586, AT2G17043, AT2G18400, AT2G19050, AT2G19410, AT2G20463, AT2G22890, AT2G26160, AT2G27390, AT2G27650, AT2G27830, AT2G31560, AT2G33260, AT2G34985, AT2G35130, AT2G36330, AT2G39975, AT2G41890, AT2G42110, AT2G43800, AT2G48060, AT3G01190, AT3G01202, AT3G02220, AT3G04140,
AT3G05220, AT3G07270, AT3G08530, AT3G09735, AT3G10900, AT3G12710, AT3G13650, AT3G14520, AT3G15760, AT3G17800, AT3G19340, AT3G21351, AT3G21950, AT3G22104, AT3G22470, AT3G23270, AT3G24535, AT3G26550, AT3G26720, AT3G26880, AT3G28440, AT3G28790, AT3G29720, AT3G41979, AT3G44590,
AT3G45680, AT3G45840, AT3G45950, AT3G45955, AT3G47980, AT3G48400, AT3G49460, AT3G50290, AT3G51400, AT3G51950, AT3G53010, AT3G54000, AT3G55566, AT3G57220, AT3G57320, AT3G57420, AT3G58090, AT3G60560, AT3G61160, AT3G61290, AT3G62570, AT3G63233, AT4G01703, AT4G01730, AT4G02715,
AT4G05160, AT4G05632, AT4G08039, AT4G08867, AT4G10210, AT4G11745, AT4G13992, AT4G14380, AT4G15460, AT4G15610, AT4G16220, AT4G16450, AT4G16835, AT4G16930, AT4G17505, AT4G19670, AT4G19860, AT4G21930, AT4G23090, AT4G23432, AT4G24015, AT4G25610, AT4G26255, AT4G26660, AT4G28030,
AT4G28300, AT4G30410, AT4G31470, AT4G31480, AT4G33730, AT4G33740, AT4G33985, AT4G34380, AT4G34910, AT4G35785, AT4G39130, AT4G39270, AT4G39795, AT5G02230, AT5G02330, AT5G02420, AT5G03010, AT5G06520, AT5G07770, AT5G08520, AT5G10340, AT5G10770, AT5G10960, AT5G12043, AT5G12050,
AT5G14480, AT5G16730, AT5G17570, AT5G18130, AT5G19590, AT5G20110, AT5G21070, AT5G21100, AT5G21950, AT5G22315, AT5G27330, AT5G27340, AT5G35732, AT5G37474, AT5G37790, AT5G38090, AT5G38980, AT5G39230, AT5G40590, AT5G40595, AT5G40900, AT5G42530, AT5G43420, AT5G43960, AT5G44910,
AT5G44980, AT5G47060, AT5G47940, AT5G48420, AT5G49900, AT5G50760, AT5G51730, AT5G52150, AT5G54360, AT5G59130, AT5G60000, AT5G60010, AT5G60370, AT5G61240, AT5G63220, AT5G64320, AT5G64820, AT5G65340, AT5G65880, AT5G66590, AT5G67610, ATG12A, ATL9, AtS40-3, AVA-P4,
BAG2, BBD1, BBX12, BEE2, BFT, BSK2, C/VIF2, CCR1, CEP1, CER4, CES101, CIP7, CIPK9, CKX7, CLE21, cpHsc70-2, CRK, CRK25, CTF7, CYCP4;2, CYP711A1, CYP71B11, CYP96A13, DGK3, DHAR1,
DHDPS2, DND1, DRT100, emb2739, ENODL8, ENT6, ERD9, ESE2, ETT, EXP3, Fh5, FHA2, FIP1, FKBP13, FLA7, FMO GS-OX1, GA2OX8, GA3OX1, GAMMA CA1, GH9B10, GLX2-4, GSL03, GulLO5, HOL1, HSL1,
HVA22G, IRT2, JAL23, JAL34, KOB1, LBD2, LBD37, LDL2, LEP, LHCA2, LON4, LOX5, LpxD1, LQY1, LSH7, LUP1, LZF1, MAN1, MBR1, MEE66, MHX, MKS1, MYB14, MYB34, MYB37,
MYB40, MYB42, NFU3, NHX3, NIP6;1, NOI, NST1, NTL, OCT2, PAB7, PAP2, PAP3, PARP1, PDE135, PFD5, PFK1, PGPS2, PIL6, PIP2B, PLC1, PRORP1, PRXR1, PUP10, PYD1, RABA2c,
RALFL27, RAN1, RAP2.2, RBE, RBL7, RDM4, RH39, RHA2B, RLP20, RNS1, RPH1, SCPL11, SDE3, SGR5, SIP4, SK 11, SK6, SLK2, SNOR111, SPR1, SRF7, SUMM2, SVL1, TBL3, TCP11,
TIM44-2, TO1, TOM22-V, TPD1, TRB1, TRM11, TT8, TUB1, TUB2, UGT84B2, UMAMIT33, UMAMIT4, UMAMIT46, UMAMIT47, UXS3, VAMP725, XDH2, XTH7, ZIP1
